Organism: Homo sapiens
Source: Enrichr library Rare Diseases GeneRIF ARCHS4 Predictions
Set type: genes associated with a disease
Resource: https://www.ncbi.nlm.nih.gov/gene/about-generif

Genes (200):
SLC36A1, ACSL5, CLRN3, KRT20, SLC34A3, MEP1B, SLC46A3, GUCA2B, DMBT1, B3GALT5, FCGBP, SLC3A1, TCN2, SLC13A1, TMEM54, GPA33, ENPEP, MUC17, SLC9A3, CBR1, DEFA5, CLDN15, GBA3, CUBN, ZG16,
AC007325.2, TMEM253, SLC5A9, MYO7B, VIL1, SLC1A1, TMEM45B, UGT2A3, HKDC1, USH1C, TMEM252, NLRP6, ALPI, CCL25, HSD11B2, SLC39A5, EPS8L3, SLC51B, CHP2, MTMR11, NBL1, FUT3, CDHR5, AKR7A3, HEPH,
KCNK5, TKFC, ISX, CDHR2, CLCA1, IL22RA1, NR1I2, MISP, SELENOP, DEFA6, C17orf78, DGAT1, PRR15, MEP1A, TMIGD1, PLCB3, XPNPEP2, CPO, PCK1, PLEKHG6, MUC13, NR1H4, CDX1, RBP2, TUBAL3,
GNA11, ITLN2, C1orf115, AMN, SLC13A2, CYP2J2, FAM151A, CYP4F2, SMPD3, CYP2C18, SLC6A20, CREB3L3, PPP1R14D, CDH17, SLC5A11, BTNL3, ATP1A1, ENPP7, PTPRH, GUCA2A, LRRC19, LGALS4, ANPEP, SLC6A19, TFF3,
CAPN5, CGN, ENTPD8, MAOA, CLDN7, MGAT4B, EPB41L4B, SMIM24, FABP6, PLA2G2A, ABCG2, PHGR1, MS4A10, APOA4, ALDOB, KCNJ13, CES2, SLC23A1, C11orf86, SDCBP2, CYP4F12, SPINT1, PRAP1, TSPAN8, TM4SF20,
AGPAT2, NHERF4, MTTP, SI, SOWAHA, PCK2, CCL15-CCL14, PBLD, SLC5A1, REG4, VILL, DHRS11, PLS1, TM6SF2, UGT1A5, SPINK4, ACE, BTNL8, EPCAM, REG3A, ADAMDEC1, OAT, PLB1, RAP1GAP, MGAM2,
ESRRA, GDA, SLC10A2, ST14, OLFM4, LRRC66, NAT2, SLC28A1, GSTA1, MUC3A, ADGRG7, ACY1, SLC15A1, PRR15L, KHK, MALRD1, PEPD, SMPDL3A, AOC1, APOBEC1, TMEM82, UNC5CL, BAIAP2L2, MGAM, DPEP1,
HHLA2, ERICH4, HNF4G, DPP4, SLC7A9, ARHGEF16, SULT1A2, CDX2, MYO1D, MYO1A, TMEM37, NAALADL1, FABP2, GUCY2C, SLC5A12, PRSS8, TDP2, INAVA, CNDP2, FAM3B, ACE2, MALL, ANKRD9, MOGAT2, OTC

Gene list: Inborn renal aminoaciduria
